microRNA set: MRPL1
Species: Homo sapiens
Database: miEAA, miRTarBase mature

microRNAs (1):
hsa-miR-16-5p
